# Mental retardation X-linked nonspecific

Organism: Homo sapiens
Source: Enrichr library Rare Diseases AutoRIF ARCHS4 Predictions
Set type: genes associated with a disease
Resource: https://amp.pharm.mssm.edu/geneshot/

Genes (200):
AAK1, ABAT, ACSL6, ACSM2A, ADCY1, ADGRB2, AGAP1, AKAP6, ANK2, APBA1, APBB1, APC, APLP1, ARHGAP21, ARHGEF12, ARHGEF9, ARNT2, ATCAY, ATP1A3, ATP1B2, ATP6V0A1, ATP8A2, ATP9A, B3GAT1, BLTP1,
BMPR2, BRSK1, BSN, CADM2, CADM3, CAMK2N1, CCDC88A, CDK5R1, CDK5R2, CELF3, CHD5, CLASP1, CLASP2, CLCN4, CLIP3, CLSTN3, CORO2B, CSRNP3, CTNNA2, CTNND2, DCLK1, DLG2, DLG4, DLGAP1, DNAAF9,
DNAJC6, DNM1, DNM3, DOCK3, DOK6, DTNA, DYNC1I1, ELAVL3, ENO2, EPB41L1, FAM131B, FAM168A, FEZ1, FRK, FRRS1L, FRY, FUT9, FXYD6, GABBR1, GNAO1, GRIA2, GRIN2A, GRIN2B, HCN1, HECTD4,
HIPK2, HPCAL4, IDS, INTU, JPH4, KALRN, KCNA2, KCNQ2, KCNV1, KIAA0513, KIDINS220, KIF1A, KIF1B, KIF21A, KIF3C, KIF5A, KIF5C, KLC1, LONRF2, LSAMP, MAP1B, MAP2, MAPK10, MAPK8IP1, MAPK8IP2,
MAPRE3, MAPT, MCF2L, MPPED1, MRTFB, MTURN, MVB12B, MYEF2, MYORG, MYT1L, NAPB, NCAM1, NDFIP1, NDRG4, NFASC, NMNAT2, NOVA1, NRCAM, NRXN1, NRXN2, NSG2, NTRK3, NYAP1, OGA, OLFM1,
PAFAH1B1, PCLO, PCSK1N, PDZD4, PJA2, PNMA2, POU3F3, PPFIA2, PPM1L, PPP2R2B, PPP3CB, PPP3R1, PREPL, PRRT2, PTPN5, PTPRD, PTPRN2, RAB3A, RAB3C, RAB6B, RIMS3, RP3-403A15.5, RPAP2, RPH3A, RTN1,
RTN3, RTN4, RUFY3, RUNDC3A, SCAMP5, SCD5, SCN2A, SCN3B, SEPTIN3, SERINC1, SESTD1, SEZ6L2, SHISA7, SHTN1, SLC12A5, SLC1A2, SLC22A17, SLC6A1, SLC9A6, SNAP25, SNAP91, SPAG9, SPTAN1, SRCIN1, ST8SIA5,
STX1B, STXBP1, SULT4A1, SV2A, SYN1, SYNJ1, SYP, SYT1, SYT11, TAFA5, THRA, TMEM59L, TMOD2, TNKS, TRIM2, TTC3, TTLL7, UNC13A, UNC80, VAMP2, WDFY3, YWHAG, ZBTB18, ZNF471, ZYG11B
